Organism: Rattus norvegicus
Source: Gene Ontology annotations
Aspect: biological process
Evidence codes: IBA biological aspect of ancestor; IDA direct assay; IEA electronic annotation; IEP expression pattern; IMP mutant phenotype; ISO sequence orthology; ISS sequence or structural similarity

Genes annotated directly (30):
- Cyba (cytochrome b-245 alpha chain): involved in, IEP PMID:18640264
- Elk1 (ETS transcription factor ELK1): involved in, IDA PMID:17949253
- H2ac1 (H2A clustered histone 1): involved in, IDA PMID:17552875
- H2ac10 (H2A clustered histone 10): involved in, IDA PMID:17552875
- H2ac12 (H2A clustered histone 12): involved in, IDA PMID:17552875
- H2ac18 (H2A clustered histone 18): involved in, IDA PMID:17552875
- H2ac20 (H2A clustered histone 20): involved in, IDA PMID:17552875
- H2ac21 (H2A clustered histone 21): involved in, IDA PMID:17552875
- H2ac23 (H2A clustered histone 23): involved in, IDA PMID:17552875
- H2ac25 (H2A clustered histone 25): involved in, IDA PMID:17552875
- H2ac4 (H2A clustered histone 4): involved in, IDA PMID:17552875
- H2aj (H2A.J histone): involved in, IDA PMID:17552875
- H2ax (H2A.X variant histone): involved in, IDA PMID:17552875
- Hist1h2ac (histone cluster 1 H2A family member C): involved in, IDA PMID:17552875
- Hist1h2af (histone cluster 1 H2A family member F): involved in, IDA PMID:17552875
- Hist1h2ah (histone cluster 1 H2A family member H): involved in, IDA PMID:17552875
- Hist1h2ai (histone cluster 1, H2ai): involved in, IDA PMID:17552875
- hist1h2ail2 (histone cluster 1, H2ai-like2): involved in, IDA PMID:17552875
- Hist1h2al1 (histone cluster 1 H2A family like 1): involved in, IDA PMID:17552875
- Hist1h2an (histone cluster 1, H2an): involved in, IDA PMID:17552875
- Hist2h2aa2 (histone cluster 2 H2A family member A2): involved in, IDA PMID:17552875
- Hspa5 (heat shock protein family A (Hsp70) member 5): involved in, IEP PMID:20470193
- LOC100910554 (histone H2A type 1-like): involved in, IDA PMID:17552875
- Nox4 (NADPH oxidase 4): involved in, IEP PMID:18640264
- Rad51 (RAD51 recombinase): involved in, IEP PMID:9885240
- Rnf4 (ring finger protein 4): involved in, IMP PMID:22661230
- Rpl13a (ribosomal protein L13A): involved in, IEP PMID:10483362
- Tmem109 (transmembrane protein 109): acts upstream of or within, ISO | involved in, IEA; IBA
- Tp53 (tumor protein p53): acts upstream of or within, ISO | involved in, ISO
- Yap1 (Yes1 associated transcriptional regulator): involved in, ISS; ISO

Genes annotated directly: involved in, IEA; ISO (4):
Xrcc6, Map3k20, Mdm2, Atr

Genes annotated directly: acts upstream of or within, ISO (9):
- Trex1 (three prime repair exonuclease 1)
- Cdkn1a (cyclin-dependent kinase inhibitor 1A)
- Chek2 (checkpoint kinase 2)
- Kdm1a (lysine demethylase 1A)
- Ddias (DNA damage-induced apoptosis suppressor)
- Gtf2h5 (general transcription factor IIH subunit 5)
- Cryab (crystallin, alpha B)
- Zmpste24 (zinc metallopeptidase STE24)
- Bcl2l1 (Bcl2-like 1)

Genes annotated directly: involved in, ISO (10):
Atm, Cdkn2a, Egr1, Hras, Hsf1, Mir21, Rpl26, Tspyl5, Wrn, Xrcc5

GO term: cellular response to gamma radiation
Any process that results in a change in state or activity of a cell (in terms of movement, secretion, enzyme production, gene expression, etc.) as a result of a gamma radiation stimulus. Gamma radiation is a form of electromagnetic radiation (EMR) or light emission of a specific frequency produced from sub-atomic particle interaction, such as electron-positron annihilation and radioactive decay. Gamma rays are generally characterized as EMR having the highest frequency and energy, and also the shortest wavelength, within the electromagnetic radiation spectrum.
Identifier: GO:0071480
Parent terms: is a response to gamma radiation; is a cellular response to ionizing radiation
